Compound: quinelorane
Species: Homo sapiens
Database: Probes & Drugs

Targets (5):
- DRD2 (dopamine receptor D2): biochemical pActivity 6.47
- DRD3 (dopamine receptor D3): biochemical pActivity 8.36
- DRD4 (dopamine receptor D4): biochemical pActivity 7.69
- HRH1 (histamine receptor H1): biochemical pActivity 5.98
- HTR2C (5-hydroxytryptamine receptor 2C): biochemical pActivity 5.58
